# Mesenchymal stem cell, Bone marrow

Organism: Homo sapiens
Source: CellMarker 2.0
Tissue: Bone marrow
Condition: normal

Marker genes (27):
- ITGB1 (integrin subunit beta 1): reported as CD29; experiment (PMID 19549397, 22118886, 31847864, 35365767); review (PMID 23881068)
- CD34 (CD34 molecule): experiment (PMID 19549397, 22567895, 29118937, 29137121, 29552046, 31847864); review (PMID 23881068)
- PDGFR-alpha: experiment (PMID 23766770)
- NT5E (5'-nucleotidase ecto): reported as CD73; experiment (PMID 19796241, 22567895, 23942284, 24170370, 26356872, 29078802, 29118937, 29137121, 29552046, 31285761, 31847864, 35123072); review (PMID 31439548)
- ENG (endoglin): experiment (PMID 19549397, 19796241, 22567895, 23942284, 24170370, 26687821, 29078802, 29118937, 29137121, 31285761, 31847864, 35123072); review (PMID 23881068, 27141940, 31439548)
- THY1 (Thy-1 cell surface antigen): reported as CD90; experiment (PMID 19796241, 22567895, 23942284, 24170370, 26356872, 29078802, 29118937, 29137121, 29552046, 31285761, 31847864, 35123072); review (PMID 23881068, 31439548)
- CD44 (CD44 molecule (IN blood group)): experiment (PMID 22567895, 35123072, 35365767); review (PMID 23881068)
- HLA-ABC: experiment (PMID 22567895)
- CXCR4 (C-X-C motif chemokine receptor 4): review (PMID 27141940)
- HLA-DR: experiment (PMID 19549397, 22567895, 29137121)
- Stro-1: experiment (PMID 31285761)
- Nestin: review (PMID 27141940)
- NGFR (nerve growth factor receptor): reported as CD271; experiment (PMID 21478116); review (PMID 27141940)
- ISLR (immunoglobulin superfamily containing leucine rich repeat): review (PMID 31439548)
- CD19 (CD19 molecule): experiment (PMID 29137121)
- CD4 (CD4 molecule): experiment (PMID 23942284)
- SUSD2 (sushi domain containing 2): experiment (PMID 23406305)
- MCAM (melanoma cell adhesion molecule): reported as CD146; review (PMID 27141940)
- CD14 (CD14 molecule): experiment (PMID 19549397, 29137121, 31847864)
- CASP3 (caspase 3): reported as SCA-1; experiment (PMID 22118886, 23766770)
- CXCL12 (C-X-C motif chemokine ligand 12): experiment (PMID 33473154)
- STRO-1: experiment (PMID 19609939, 24170370, 28885289); review (PMID 27141940)
- MME (membrane metalloendopeptidase): reported as CD10; experiment (PMID 26356872)
- PTPRC (protein tyrosine phosphatase receptor type C): reported as CD45; experiment (PMID 19549397, 29118937, 29137121, 29552046, 31847864); review (PMID 23881068)
- PDGFRA (platelet derived growth factor receptor alpha): experiment (PMID 33473154)
- ANPEP (alanyl aminopeptidase, membrane): reported as CD13; experiment (PMID 19549397); review (PMID 23881068)
- ITGA6 (integrin subunit alpha 6): reported as CD49f; experiment (PMID 26013602)

Cell Ontology: CL:0000134
Papers: [Biological characteristics of bone marrow-derived mesenchymal stem cells in children with acute leukemia]. Zhongguo shi yan xue ye xue za zhi 2009 (PMID 19549397) | TWIST family of basic helix-loop-helix transcription factors mediate human mesenchymal stem cell growth and commitment. Stem cells (Dayton, Ohio) 2009 (PMID 19609939) | In vitro myogenic differentiation of human bone marrow-derived mesenchymal stem cells as a potential treatment for urethral sphincter muscle repair. Annals of the New York Academy of Sciences 2009 (PMID 19796241) | The CD271 expression could be alone for establisher phenotypic marker in Bone Marrow derived mesenchymal stem cells. Folia histochemica et cytobiologica 2011 (PMID 21478116) | A study in vitro on differentiation of bone marrow mesenchymal stem cells into endometrial epithelial cells in mice. European journal of obstetrics, gynecology, and reproductive biology 2011 (PMID 22118886) | [Comparative characteristics of new mesenchymal stem cell lines derived from human embryonic stem cells, bone marrow and foreskin]. Tsitologiia 2012 (PMID 22567895) | Prospective isolation of mesenchymal stem cells from human bone marrow using novel antibodies directed against Sushi domain containing 2. Stem cells and development 2013 (PMID 23406305) | Prospective isolation of murine and human bone marrow mesenchymal stem cells based on surface markers. Stem cells international 2013 (PMID 23766770)
